Ion channels by gating mechanism
Homo sapiens, HGNC gene groups

Identifier: HGNC group 294
Parent terms: subgroup of Ion channels
Child terms with annotated genes: Ligand gated ion channels (83); Voltage gated ion channels (164); Volume regulated anion channel subunits (LRRC8) (5)

Ligand gated ion channels (83):
ASIC1, ASIC2, ASIC3, ASIC4, ASIC5, CHRNA1, CHRNA10, CHRNA2, CHRNA3, CHRNA4, CHRNA5, CHRNA6, CHRNA7, CHRNA9, CHRNB1, CHRNB2, CHRNB3, CHRNB4, CHRND, CHRNE, CHRNG, GABRA1, GABRA2, GABRA3, GABRA4,
GABRA5, GABRA6, GABRB1, GABRB2, GABRB3, GABRD, GABRE, GABRG1, GABRG2, GABRG3, GABRP, GABRQ, GABRR1, GABRR2, GABRR3, GLRA1, GLRA2, GLRA3, GLRA4, GLRB, GRIA1, GRIA2, GRIA3, GRIA4, GRID1,
GRID2, GRIK1, GRIK2, GRIK3, GRIK4, GRIK5, GRIN1, GRIN2A, GRIN2B, GRIN2C, GRIN2D, GRIN3A, GRIN3B, HTR3A, HTR3B, HTR3C, HTR3D, HTR3E, ITPR1, ITPR2, ITPR3, P2RX1, P2RX2, P2RX3, P2RX4,
P2RX5, P2RX6, P2RX7, SCNN1A, SCNN1B, SCNN1D, SCNN1G, ZACN

Voltage gated ion channels (164):
KCNA3, TRPC4, SCN2A, KCNV2, KCNK2, KCNA2, TRPM8, KCNC1, KCNB1, KCNA10, SCN1A, KCND1, CACNA1F, KCNH7, KCNK4, TRPV3, KCNA5, TPCN1, KCNH2, PKD2L1, TRPV2, TRPC5, KCNJ4, KCNJ18, SCN3A,
TRPC3, KCNJ9, KCNS2, KCNH5, TRPA1, KCNJ3, KCNU1, TRPC1, KCNK9, SCN2B, KCNK6, CNGA1, KCNH6, SCN4B, CACNB4, KCNA1, CNGB3, KCNS1, CACNA1E, CACNG3, KCNJ13, TRPV5, KCNQ3, CACNB1, CACNA2D1,
CACNA1H, CATSPER3, RYR2, KCNC4, HCN3, MCOLN2, CATSPER2, CACNG4, CACNA2D3, KCNF1, KCNA6, KCNG1, KCNN1, SCN3B, KCNJ6, CATSPER4, PKD2, TRPM6, CACNB2, KCNJ15, SCN5A, KCNMA1, RYR1, KCNJ5, KCNK13,
CACNA1G, KCNJ8, CACNG6, SCN10A, SCN9A, KCNK10, KCNQ2, KCNG4, KCNJ2, TRPM7, CACNG2, KCNA7, CACNG5, HCN2, KCNA4, HCN1, KCNV1, KCNK5, TRPV4, CACNA1I, CACNG1, CACNG7, TPCN2, KCNK7, CACNA2D2,
KCNC3, KCNK18, MCOLN1, MCOLN3, CACNG8, HVCN1, CNGA2, KCNH8, HCN4, KCNH4, TRPM1, SCN8A, TRPM5, KCNJ16, KCNJ10, KCNQ5, KCNK17, TRPC7, TRPV6, TRPM4, KCNG2, KCNN2, KCND2, SCN1B, KCNK12,
KCNJ1, KCNK1, KCND3, CACNA1D, KCNK16, KCNG3, KCNQ1, CNGA3, KCNQ4, CACNA1S, CACNA1A, RYR3, CNGA4, KCNH3, TRPC6, KCNJ14, TRPC2, CACNA1C, PKD2L2, SCN4A, TRPM3, SCN11A, KCNK15, CNGB1, CACNA2D4,
TRPM2, KCNK3, CACNA1B, KCNC2, KCNJ11, CATSPER1, TRPV1, KCNB2, KCNJ12, KCNH1, KCNS3, CACNB3, KCNN4, KCNN3

Volume regulated anion channel subunits (LRRC8) (5):
- LRRC8D (leucine rich repeat containing 8 VRAC subunit D)
- LRRC8E (leucine rich repeat containing 8 VRAC subunit E)
- LRRC8C (leucine rich repeat containing 8 VRAC subunit C)
- LRRC8A (leucine rich repeat containing 8 VRAC subunit A)
- LRRC8B (leucine rich repeat containing 8 VRAC subunit B)
